abdominal 6 segment border muscle cell
Drosophila melanogaster, FlyBase phenotype annotations (phenotypic class, or the anatomical structure affected)

Any muscle cell (FBbt:00005074) that is part of some abdominal 6 segment border muscle (FBbt:00058701).

Identifier: FBbt:00000896
Synonyms: A6 SBM cell
Parent terms: is a A1-7 segment border muscle cell; is a abdominal 6 lateral transverse muscle cell; part of abdominal 6 segment border muscle

Genes whose perturbation gives this phenotype (5):
- if (inflated): if<B4> PMID:8026331
- insc (inscuteable): insc<3> PMID:9347916
- mys (myospheroid): mys<11> PMID:8026331
- numb (numb): numb<1> PMID:9428422
- Tig (Tiggrin): Tig<x> PMID:9521906
